Organism: Homo sapiens
Source: DisGeNET, all sources
Class: Disease or Syndrome

Score 0.3 or more (3):
- UGT1A1 (UDP glucuronosyltransferase family 1 member A1)
- IKBKB (inhibitor of nuclear factor kappa B kinase subunit beta)
- NCOR1 (nuclear receptor corepressor 1)

Score 0.1 to 0.3 (10):
- HMOX1 (heme oxygenase 1)
- EPB41 (erythrocyte membrane protein band 4.1)
- FBP1 (fructose-bisphosphatase 1)
- G6PD (glucose-6-phosphate dehydrogenase)
- GPX1 (glutathione peroxidase 1)
- GYPC (glycophorin C (Gerbich blood group))
- IGF1 (insulin like growth factor 1)
- SPTA1 (spectrin alpha, erythrocytic 1)
- SPTB (spectrin beta, erythrocytic)
- UBE2A (ubiquitin conjugating enzyme E2 A)

Score below 0.1, mostly text-mined (20):
- SLCO1B1 (solute carrier organic anion transporter family member 1B1)
- UGT1A10 (UDP glucuronosyltransferase family 1 member A10)
- UGT1A8 (UDP glucuronosyltransferase family 1 member A8)
- UGT1A7 (UDP glucuronosyltransferase family 1 member A7)
- UGT1A6 (UDP glucuronosyltransferase family 1 member A6)
- UGT1A4 (UDP glucuronosyltransferase family 1 member A4)
- UGT1A (UDP glucuronosyltransferase family 1 member A complex locus)
- UGGT1 (UDP-glucose glycoprotein glucosyltransferase 1)
- SLC35A2 (solute carrier family 35 member A2)
- UGT1A5 (UDP glucuronosyltransferase family 1 member A5)
- UGT1A9 (UDP glucuronosyltransferase family 1 member A9)
- UGT1A3 (UDP glucuronosyltransferase family 1 member A3)
- HPGDS (hematopoietic prostaglandin D synthase)
- ALB (albumin)
- BLVRA (biliverdin reductase A)
- CAT (catalase)
- ABCB1 (ATP binding cassette subfamily B member 1)
- NR1I3 (nuclear receptor subfamily 1 group I member 3)
- SLCO6A1 (solute carrier organic anion transporter family member 6A1)
- GSTK1 (glutathione S-transferase kappa 1)

Disease: Hyperbilirubinemia, Neonatal
UMLS: C0857007
